Kinase: SGK2 (serum/glucocorticoid regulated kinase 2)
Species: Homo sapiens
Database: KEA3, GTEx.coexp library
Content: genes co-expressed with the kinase across GTEx samples

Co-expressed genes (300):
IGFALS, DECR2, CYP2D6, HPX, ABCG5, AKR1C4, SAA4, ALDH8A1, SERPINA10, HRG, SLC25A47, PPP2R1B, NR1H4, ITIH4, TMEM176A, C8B, ASGR2, INHBC, GJB1, LSR, SLC28A1, DMGDH, ENTPD8, PON1, GCGR,
SEMA4G, SEPSECS, PLG, SEPHS2, SLC41A2, PLA2G12B, TFR2, LINC00870, FABP1, ABCC6P2, PROC, CYP2C9, RDH16, CPB2, AMBP, F11, EFNA2, CIAO2A, ASGR1, APOM, AFM, NR1I2, SLC22A1, APOH, GLOD5,
EVA1A, MOGAT3, AGXT2, TDO2, KLKB1, NEU4, VTN, TMEM220, FZD5, SLC67A1-AS, FUOM, ITIH3, PON3, HMGCS2, GCKR, GLYATL1, C4BPA, SARDH, SERPINF2, APOA5, C8A, ORM2, CYP8B1, C9, CYP4F2,
ATF5, F2, PXMP2, PLGLB2, F9, CFHR2, SMLR1, ABCG8, ACY3, SLC2A2, HP, ASS1, INHBE, AHSG, KNG1, NR1I3, ACSM2A, ABCC6P1, AMDHD1, PAH, UNC5CL, LINC00543, APOC3, SHPK, EPHX2,
PIPOX, LINC00261, ADH6, KHK, HMGCL, SLC27A5, CYP4A11, XYLB, SEC16B, NR2F6, GC, PRAP1, SLC38A4, DMRTA1, SERPINA6, NAT2, TM4SF5, LBX2-AS1, A1CF, SERPINA11, AFMID, RIPPLY1, MASP2, CFB, GRTP1,
ANGPTL3, SLC30A10, ACP2, ORM1, CA5A, APOF, SLC67A1, TMEM82, SLC17A9, TMEM220-AS1, ITIH2, SLC25A13, C3P1, SLC37A4, MLXIPL, KLC4, CRYL1, SLC22A7, SCP2, ABCC2, RIDA, PGCKA1, GPT, SLC16A13, ABCD3,
SHMT1, GPX2, C5, CYP3A5, SERPIND1, APOA2, G6PC1, SLC13A5, STARD10, ACOT12, HPD, ANG, ASL, TTC38, ABCB4, HSD17B6, CFHR1, TMEM37, SLC17A2, AKR7L, F7, ACSM5, EHHADH, BKGD, CPT2,
UGT2B15, RNF128, SLC25A10, LINC02362, ACTR3C, ACAA2, STEAP3, FGL1, GCHFR, PRODH2, DDT, ADH1C, PCK2, APOB, AGMO, RBP4, LEAP2, MGAT4B, CYP2E1, C2, PLGLA, KDM8, CPS1, CFI, HPN-AS1,
LINC01843, A1BG, DNAJC22, CYP2C18, FOXA3, HPN, FOXA2, NAGS, THPO, GOLT1A, ACOT4, HSD17B2, CREB3L3, GNE, GLYCTK, GLDC, CYB5A, HNF1A, MIA2, SLC27A2, CYP4F11, LINC01558, TST, SLC22A9, ACY1,
PBLD, GLTPD2, NR0B2, AGXT, FBP1, SERPINA7, ACMSD, MOGAT2, LIPC, BDH1, HNF4A, RAB17, CASP6, DPYS, CFHR3, CES3, CGN, C4BPB, HAO2, SPRYD4, BHMT2, ENTPD5, CLRN3, SERPINC1, MBL2,
LINC02499, SLC35D2, EXOC3L4, HNF1A-AS1, PALM3, LINC02037, ABCC6, TMEM176B, UGT2B4, MTARC2, ECHS1, PCK1, LINC01687, LINC02027, C8G, ITIH1, APOC4, TM4SF4, CACFD1, ANKS4B, LINC00593, APCS, MPST, ACADS, CYP2C8,
ACAA1, NPC1L1, F12, HAO1, SLC17A4, UGDH, TMEM139, HGD, ABCB11, MAT1A, HABP2, CPN2, GPR39, BPHL, APOC2, MST1L, ACSM2B, HNF4A-AS1, TTPA, CHDH, SLC35D1, SLC26A1, CFHR4, HISLA, MST1
